GO term: CX3C chemokine receptor binding
Species: Bos taurus
Database: Gene Ontology annotations
Description: Binding to a CX3C chemokine receptor.
Identifier: GO:0031737
Synonyms: fractalkine receptor binding
Parent terms: is a chemokine receptor binding
Aspect: molecular function
Evidence codes: IEA electronic annotation

Genes annotated directly (2):
- CCL26 (C-C motif chemokine ligand 26): enables, IEA
- CX3CR1 (C-X3-C motif chemokine receptor 1): enables, IEA
